Organism: Homo sapiens
Source: Gene Ontology annotations
Aspect: biological process
Evidence codes: IBA biological aspect of ancestor; IEA electronic annotation; IMP mutant phenotype

Genes annotated directly (4):
- GREM1 (gremlin 1, DAN family BMP antagonist): involved in, IMP PMID:15539560
- PTH (parathyroid hormone): involved in, IEA
- RFLNA (refilin A): involved in, IBA
- RFLNB (refilin B): involved in, IBA

GO term: negative regulation of bone mineralization involved in bone maturation
Any process that stops, prevents or reduces the frequency, rate or extent of bone mineralization involved in bone maturation.
Identifier: GO:1900158
Synonyms: down regulation of bone mineralization involved in bone maturation; down-regulation of bone mineralization involved in bone maturation; downregulation of bone mineralization involved in bone maturation
Parent terms: is a negative regulation of bone mineralization
Regulates: negatively regulates bone mineralization involved in bone maturation
